Phenotype: abnormal mitotic DNA damage checkpoint during cellular response to UV
Species: Schizosaccharomyces pombe
Database: PomBase single-locus phenotype annotations
Description: A cell cycle checkpoint phenotype in which any mitotic DNA damage checkpoint is abnormal when the cell is exposed to ultraviolet light. A DNA damage checkpoint normally regulates progression through the cell cycle in response to DNA damage.
Identifier: FYPO:0002900
Synonyms: abnormal DNA damage checkpoint during cellular response to UV during mitotic cell cycle; abnormal mitotic DNA damage checkpoint activation during cellular response to UV; abnormal mitotic DNA damage checkpoint during cellular response to ultraviolet light; abnormal mitotic DNA damage checkpoint during cellular response to UV during vegetative growth
Parent terms: is a abnormal mitotic DNA damage checkpoint; is a abnormal mitotic cell cycle regulation during cellular response to UV
Child terms with annotated genes: increased duration of mitotic DNA damage checkpoint during cellular response to UV (6)

Genes whose perturbation gives this phenotype (4):
- chk1 (protein kinase Chk1): chk1delta (deletion, microscopy) PMID:9135148
- crb2 (DNA repair protein): crb2deltaC (partial_amino_acid_deletion, Not assayed or wild type, Western blot assay) PMID:14739927
- pdp1 (PWWP domain protein Pdp1): pdp1delta (deletion, western blot used in manual assertion) PMID:19250904
- set9 (histone lysine H4-K20 methyltransferase Set9): set9delta (deletion, western blot used in manual assertion) PMID:19250904

Further genes annotated to more specific terms (6):
rad51, rad8, eso1, kpa1, rhp18, csk1
